# TG(22:2(13Z,16Z)/22:5(4Z,7Z,10Z,13Z,16Z)/22:4(7Z,10Z,13Z,16Z))

Organism: Homo sapiens
Source: Harmonizome dataset HMDB Metabolites of Enzymes
Set type: metabolite
Association: protein-metabolite associations by manual literature curation
Measurement: association by literature curation

Genes (34):
- SLC27A1 (solute carrier family 27 member 1)
- MOGAT2 (monoacylglycerol O-acyltransferase 2)
- LPL (lipoprotein lipase)
- APOA4 (apolipoprotein A4)
- MGLL (monoglyceride lipase)
- CPT1A (carnitine palmitoyltransferase 1A)
- LIPC (lipase C, hepatic type)
- APOB (apolipoprotein B)
- LIPA (lipase A, lysosomal acid type)
- PNPLA3 (patatin like domain 3, 1-acylglycerol-3-phosphate O-acyltransferase)
- PNLIPRP1 (pancreatic lipase related protein 1)
- PNLIP (pancreatic lipase)
- P4HB (prolyl 4-hydroxylase subunit beta)
- PNLIPRP2 (pancreatic lipase related protein 2 (gene/pseudogene))
- DGAT2 (diacylglycerol O-acyltransferase 2)
- MOGAT3 (monoacylglycerol O-acyltransferase 3)
- APOE (apolipoprotein E)
- CES1 (carboxylesterase 1)
- CPT2 (carnitine palmitoyltransferase 2)
- DGAT1 (diacylglycerol O-acyltransferase 1)
- APOC3 (apolipoprotein C3)
- CEL (carboxyl ester lipase)
- PNPLA4 (patatin like domain 4, phospholipase and triacylglycerol lipase)
- CETP (cholesteryl ester transfer protein)
- APOA1 (apolipoprotein A1)
- APOA5 (apolipoprotein A5)
- LIPF (lipase F, gastric type)
- PLB1 (phospholipase B1)
- MOGAT1 (monoacylglycerol O-acyltransferase 1)
- MTTP (microsomal triglyceride transfer protein)
- LIPG (lipase G, endothelial type)
- LIPE (lipase E, hormone sensitive type)
- CD36 (CD36 molecule (CD36 blood group))
- CPT1B (carnitine palmitoyltransferase 1B)

Link: http://www.hmdb.ca/metabolites/HMDB54562
